FZF1 (Fzf1p)
Saccharomyces cerevisiae, TFLink, small-scale evidence

Targets (5):
- DDI2 (cyanamide hydratase): tag visualisation by enzyme assay [Yeastract]; PMID 16014606, 24170807
- DDI3 (cyanamide hydratase): tag visualisation by enzyme assay [Yeastract]; PMID 16014606, 24170807
- SSU1 (Ssu1p): array technology/partial DNA sequence identification by hybridization,footprinting,tag visualisation by enzyme assay [Yeastract]; PMID 10234785, 20385592, 16014606, 24170807
- YHB1 (flavohemoglobin): quantitative reverse transcription pcr,tag visualisation by enzyme assay [Yeastract]; PMID 25732006, 16014606, 24170807
- YNR064C (epoxide hydrolase): tag visualisation by enzyme assay [Yeastract]; PMID 16014606, 24170807
